Kinase: MAPK6 (mitogen-activated protein kinase 6)
Species: Homo sapiens
Database: KEA3, PIPs library
Content: binding partners predicted by PIPs

Interacting proteins (8):
- CREBBP (CREB binding lysine acetyltransferase)
- NUP50 (nucleoporin 50)
- PSMA3 (proteasome 20S subunit alpha 3)
- RAD50 (RAD50 double strand break repair protein)
- RAN (RAN, member RAS oncogene family)
- RANBP3 (RAN binding protein 3)
- RCC1 (regulator of chromosome condensation 1)
- RELB (RELB proto-oncogene, NF-kB subunit)
